Organism: Gallus gallus
Source: Gene Ontology annotations
Aspect: molecular function
Evidence codes: IEA electronic annotation

Genes annotated directly (1):
- A0A8V0Y409: enables, IEA

GO term: dopamine neurotransmitter receptor activity, coupled via Gs
Combining with the neurotransmitter dopamine and activating adenylate cyclase via coupling to Gs to initiate a change in cell activity.
Identifier: GO:0001588
Parent terms: is a dopamine neurotransmitter receptor activity
